microRNA set: negative regulation of peptidyl-serine phosphorylation of STAT protein (GO:0033140)
Species: Rattus norvegicus
Database: miEAA, GO Annotations indirect mature

microRNAs (2):
rno-miR-1-3p, rno-miR-499-5p
